nucleotide transmembrane transport
Candida dubliniensis CD36, Gene Ontology annotations

The directed movement of nucleotide across a membrane.

Identifier: GO:1901679
Synonyms: nucleotide membrane transport
Parent terms: is a nucleotide transport; is a transmembrane transport
Child terms with annotated genes: mitochondrial ADP transmembrane transport (1); mitochondrial ATP transmembrane transport (1)
Aspect: biological process
Evidence codes: IEA electronic annotation

Genes annotated directly (1):
- PET9 (ADP/ATP carrier protein): acts upstream of or within, IEA
